Organism: Gallus gallus
Source: miEAA, miRBase Seed family mature

microRNAs (1):
gga-miR-6628-3p

microRNA set: AGAAGUC
